Organism: Homo sapiens
Source: Gene Ontology annotations
Aspect: biological process
Evidence codes: IBA biological aspect of ancestor; IDA direct assay

Genes annotated directly (2):
- NUDT15 (nudix hydrolase 15): involved in, IDA PMID:22556419; IBA
- SAMHD1 (SAM and HD domain containing deoxynucleoside triphosphate triphosphohydrolase 1): involved in, IDA PMID:24217394; IBA

GO term: dGTP catabolic process
The chemical reactions and pathways resulting in the breakdown of dGTP, guanosine triphosphate.
Identifier: GO:0006203
Synonyms: dGTP breakdown; dGTP catabolism; dGTP degradation
Parent terms: is a purine deoxyribonucleotide catabolic process; is a deoxyribonucleoside triphosphate catabolic process; is a purine deoxyribonucleoside triphosphate catabolic process; is a dGTP metabolic process
